Organism: Homo sapiens
Source: Enrichr library Jensen COMPARTMENTS
Set type: proteins located in a subcellular compartment
Resource: http://compartments.jensenlab.org/

Genes (106):
ACKR2 APLNR ART1 B2M B3GAT1 CCL11 CCL25 CCR9 CD19 CD1B CD1D CD2 CD247 CD276 CD38 CD3D CD3E CD3G CD4 CD40LG CD44 CD48 CD5 CD69 CD79A
CD80 CD86 CD8A CD8B CDR1 CDR2 CNST CSF2 CTLA4 CXCR5 DDX41 DHDH DPT FCER1G FCGR3A FCGR3B FOXP3 FYN GNG8 GZMA H2BC15 H2BC21 HAUS3 HYI ICAM1
IFNAR2 IFNG IL10 IL13 IL15 IL17A IL2 IL2RA IL4 IL5 IL7 ITGAM KIR2DL1 KIR2DL3 KIR3DL1 KLRB1 KLRC1 KLRC2 KLRD1 LAT LCK LCP2 MAGEA4 MBP MDFI
MICA MOG NAT8 NCAM1 NKTR NT5C PBX3 PDLIM4 PGM3 PKNOX1 POU3F4 PRAME PTCRA PTPRC RAG1 RAG2 SBF1 SELL SIGLEC12 SLAMF6 SLC15A3 TAP1 TCF12 TGFB1 THY1
TIA1 TNF TUBB4A TYROBP XCL1 ZAP70

Gene list: alpha-beta T cell receptor complex
